Organism: Homo sapiens
Source: Enrichr library Rare Diseases AutoRIF Gene Lists
Set type: genes associated with a disease
Resource: https://amp.pharm.mssm.edu/geneshot/

Genes (41):
ADK ADORA1 ADORA2B AHCY BDNF BHMT CASP3 CBS CIC CTH CTNS DGUOK FAH FGF2 FTCD GNMT IDE IL10 INA LUM MADD MAT1A MAT2A MCC MEST
MPV17 MSC MTHFR NBAS NT5E OTC PEG3 PEX6 SLC25A13 SNRPN SOD1 TG TNF TNFSF10 TPM3 TYR

Gene set: Methionine adenosyltransferase deficiency
